GO term: ureter development
Species: Macaca mulatta
Database: Gene Ontology annotations
Description: The process whose specific outcome is the progression of the ureter over time, from its formation to the mature structure. The ureter is a muscular tube that transports urine from the kidney to the urinary bladder or from the Malpighian tubule to the hindgut.
Identifier: GO:0072189
Parent terms: is a tube development; is a animal organ development; part of renal system development
Child terms with annotated genes: ureter urothelium development (2); ureter morphogenesis (1)
Aspect: biological process
Evidence codes: IEA electronic annotation

Genes annotated directly: involved in, IEA (4):
- TBX18 (T-box transcription factor 18)
- FOXF1 (forkhead box F1)
- NPHP3 (nephrocystin 3)
- SOX17 (SRY-box transcription factor 17)

Further genes annotated to more specific terms (3):
BMP4, OSR1, SOX9
